Organism: Homo sapiens
Source: Probes & Drugs

Targets (6):
- DRD2 (dopamine receptor D2): cellular pActivity 7.69
- DRD3 (dopamine receptor D3): cellular pActivity 7.62
- HTR1A (5-hydroxytryptamine receptor 1A): biochemical pActivity 7.06
- HTR2A (5-hydroxytryptamine receptor 2A): biochemical pActivity 5.64
- HTR2B (5-hydroxytryptamine receptor 2B): biochemical pActivity 5.64
- HTR2C (5-hydroxytryptamine receptor 2C): biochemical pActivity 5.64

Compound: PD179546
